# Prominent forehead

Organism: Homo sapiens
Source: Human Phenotype Ontology gene annotations

Forward prominence of the entire forehead, due to protrusion of the frontal bone.

Genes with this phenotype in their diseases (283):
- ABCC9: hypertrichotic osteochondrodysplasia Cantu type (OMIM:239850)
- ACTL6B: intellectual developmental disorder with severe speech and ambulation defects (OMIM:618470, 4/10)
- ADAT3: intellectual disability-strabismus syndrome (OMIM:615286); Intellectual disability-strabismus syndrome (ORPHA:363528, frequent)
- ADNP: ADNP-related multiple congenital anomalies - intellectual disability - autism spectrum disorder (OMIM:615873, 45/74)
- AGR2: respiratory infections, recurrent, and failure to thrive with or without diarrhea (OMIM:620233, 1/13)
- ALDH18A1: ALDH18A1-related de Barsy syndrome (OMIM:219150); Autosomal dominant cutis laxa (ORPHA:90348, occasional); cutis laxa, autosomal dominant 3 (OMIM:616603, 8/8)
- ALX4: frontonasal dysplasia with alopecia and genital anomaly (OMIM:613451, 1/2)
- AMER1: Osteopathia striata-cranial sclerosis syndrome (ORPHA:2780, frequent)
- AP1G1: Usmani-Riazuddin syndrome, autosomal dominant (OMIM:619467, 1/7)
- AP1S2: syndromic X-linked intellectual disability 5 (OMIM:304340)
- AP2M1 (adaptor related protein complex 2 subunit mu 1): Epilepsy with myoclonic-atonic seizures (ORPHA:1942, very rare)
- APC2: Sotos syndrome (ORPHA:821, frequent)
- ARCN1: short stature, rhizomelic, with microcephaly, micrognathia, and developmental delay (OMIM:617164, 1/4)
- ARID2: Coffin-Siris syndrome 6 (OMIM:617808, 2/2)
- ARNT2: Webb-Dattani syndrome (OMIM:615926, 6/6)
- ARX: X-linked lissencephaly with abnormal genitalia (ORPHA:452, occasional)
- ASXL1: Bohring-Opitz syndrome (OMIM:605039)
- ASXL3 (ASXL transcriptional regulator 3): Bainbridge-Ropers syndrome (OMIM:615485, 4/19); Bainbridge-Ropers syndrome (ORPHA:352577, occasional)
- ATIC: AICA-ribosiduria (OMIM:608688, 1/1); AICA-ribosiduria (ORPHA:250977, very frequent)
- B3GALT6: spondyloepimetaphyseal dysplasia with joint laxity, type 1, with or without fractures (OMIM:271640, 4/5); Ehlers-Danlos syndrome, spondylodysplastic type, 2 (OMIM:615349, 4/4)
- B3GAT3: Larsen-like syndrome, B3GAT3 type (OMIM:245600)
- B3GLCT: Peters plus syndrome (ORPHA:709, frequent); Peters plus syndrome (OMIM:261540, 34/49)
- BRAF: cardiofaciocutaneous syndrome 1 (OMIM:115150, 10/17); LEOPARD syndrome 3 (OMIM:613707, 1/1); Noonan syndrome 7 (OMIM:613706, 4/5)
- BRWD3: intellectual developmental disorder, X-linked 93 (OMIM:300659, 1/10)
- CA2: Osteopetrosis with renal tubular acidosis (ORPHA:2785, occasional)
- CAMK2B: intellectual developmental disorder, autosomal dominant 54 (OMIM:617799, 1/10)
- CASK: FG syndrome 4 (OMIM:300422, 3/8)
- CBFB (core-binding factor subunit beta): cleidocranial dysplasia 2 (OMIM:620099, 1/5)
- CCND2: megalencephaly-polymicrogyria-polydactyly-hydrocephalus syndrome 3 (OMIM:615938)
- CDC42: Takenouchi-Kosaki syndrome (OMIM:616737); Takenouchi-Kosaki syndrome (ORPHA:487796, occasional)
- CDH2: agenesis of corpus callosum, cardiac, ocular, and genital syndrome (OMIM:618929, 4/9)
- CDKL5: developmental and epileptic encephalopathy, 2 (OMIM:300672); CDKL5-deficiency disorder (ORPHA:505652, frequent)
- CDKN1C (cyclin dependent kinase inhibitor 1C): IMAGe syndrome (OMIM:614732, 11/11); Silver-Russell syndrome due to a point mutation (ORPHA:397590, very frequent)
- CEP57: mosaic variegated aneuploidy syndrome 2 (OMIM:614114, 1/1)
- CHD2 (chromodomain helicase DNA binding protein 2): Epilepsy with myoclonic-atonic seizures (ORPHA:1942, very rare)
- CHD3 (chromodomain helicase DNA binding protein 3): Snijders Blok-Campeau syndrome (OMIM:618205)
- CHST3: Larsen-like syndrome, B3GAT3 type (OMIM:245600)
- CKAP2L: Filippi syndrome (ORPHA:3255, frequent)
- CLCN3: neurodevelopmental disorder with hypotonia and brain abnormalities (OMIM:619512, 2/9)
- CNOT3 (CCR4-NOT transcription complex subunit 3): intellectual developmental disorder with speech delay, autism, and dysmorphic facies (OMIM:618672, 5/16)
- CNTNAP2: cortical dysplasia-focal epilepsy syndrome (OMIM:610042, 1/43)
- COG4 (component of oligomeric golgi complex 4): microcephalic osteodysplastic dysplasia, Saul-Wilson type (OMIM:618150, 14/14)
- COL18A1: Knobloch syndrome 1 (OMIM:267750, 1/1)
- COL27A1: Steel syndrome (OMIM:615155)
- COL2A1: Platyspondylic dysplasia, Torrance type (ORPHA:85166, frequent)
- CPT2: carnitine palmitoyl transferase II deficiency, neonatal form (OMIM:608836)
- CREBBP: Menke-Hennekam syndrome 1 (OMIM:618332, 13/24); Rubinstein-Taybi syndrome due to CREBBP mutations (OMIM:180849, 1/1); Menke-Hennekam syndrome (ORPHA:592574, frequent)
- CRELD1: Jeffries-Lakhani neurodevelopmental syndrome (OMIM:620771, 1/18)
- CTCF: CTCF-related neurodevelopmental disorder (OMIM:615502, 2/46)
- CTNNB1: Osteopathia striata-cranial sclerosis syndrome (ORPHA:2780, frequent)
- D2HGDH: D-2-hydroxyglutaric aciduria 1 (OMIM:600721, 1/2)
- DHCR24: Desmosterolosis (ORPHA:35107, occasional)
- DLK1 (delta like non-canonical Notch ligand 1): Temple syndrome due to paternal 14q32.2 hypomethylation (ORPHA:254531, frequent); Temple syndrome due to paternal 14q32.2 microdeletion (ORPHA:254525, frequent); Temple syndrome due to maternal uniparental disomy of chromosome 14 (ORPHA:96184, occasional)
- DONSON: Meier-Gorlin syndrome 10 (OMIM:621528, 1/4)
- DOT1L: Nil-Deshwar neurodevelopmental syndrome (OMIM:621265, 1/9)
- DPF2: Coffin-Siris syndrome 7 (OMIM:618027, 5/8)
- DPH1: developmental delay with short stature, dysmorphic facial features, and sparse hair 1 (OMIM:616901, 8/8); Craniofacial dysplasia-short stature-ectodermal anomalies-intellectual disability syndrome (ORPHA:459061, very frequent)
- DPH2: developmental delay with short stature, dysmorphic facial features, and sparse hair 2 (OMIM:620062, 3/3); Craniofacial dysplasia-short stature-ectodermal anomalies-intellectual disability syndrome (ORPHA:459061, very frequent)
- DPH5: neurodevelopmental disorder with short stature, prominent forehead, and feeding difficulties (OMIM:620070, 1/5)
- DPYD: Dihydropyrimidine dehydrogenase deficiency (ORPHA:1675, occasional)
- DRG1: Tan-Almurshedi syndrome (OMIM:620641, 4/4)
- DVL1: Autosomal dominant Robinow syndrome (ORPHA:3107, frequent)
- DVL3 (dishevelled segment polarity protein 3): Autosomal dominant Robinow syndrome (ORPHA:3107, frequent)
- DYNC1H1: cortical dysplasia, complex, with other brain malformations 13 (OMIM:614563, 1/1)
- EBF3 (EBF transcription factor 3): hypotonia, ataxia, and delayed development syndrome (OMIM:617330, 2/11)
- EDA: X-linked hypohidrotic ectodermal dysplasia (OMIM:305100, 1/1)
- EDAR: Autosomal dominant hypohidrotic ectodermal dysplasia (ORPHA:1810, occasional)
- EDARADD: Autosomal dominant hypohidrotic ectodermal dysplasia (ORPHA:1810, occasional)
- EFEMP2 (EGF-like fibulin extracellular matrix protein 2): cutis laxa, autosomal recessive, type 1B (OMIM:614437)
- ELFN1: Dursun-Ozgul neurodevelopmental syndrome (OMIM:621344, 2/2)
- ELN: Autosomal dominant cutis laxa (ORPHA:90348, occasional)
- EP300: Menke-Hennekam Syndrome 2 (OMIM:618333, 1/2); Rubinstein-Taybi syndrome due to CREBBP mutations (OMIM:180849, 1/1)
- EPG5: Vici syndrome (OMIM:242840, 1/27)
- ERF: craniosynostosis 4 (OMIM:600775)
- ERMARD: 6q terminal deletion syndrome (ORPHA:75857, occasional)
- EXOSC2 (exosome component 2): retinitis pigmentosa-hearing loss-premature aging-short stature-facial dysmorphism syndrome (OMIM:617763, 3/3)
- EXT2: Seizures-scoliosis-macrocephaly syndrome (ORPHA:466926, occasional)
- FAM111A: osteocraniostenosis (OMIM:602361); autosomal dominant Kenny-Caffey syndrome (OMIM:127000, 5/5); Autosomal dominant Kenny-Caffey syndrome (ORPHA:93325, frequent)
- FAM149B1 (family with sequence similarity 149 member B1): Joubert syndrome 36 (OMIM:618763, 1/4)
- FAM50A: Armfield syndrome (OMIM:300261)
- FARSB: Rajab interstitial lung disease with brain calcifications 1 (OMIM:613658, 2/5)
- FAT4: van Maldergem syndrome 2 (OMIM:615546, 1/1)
- FBLN5: Autosomal dominant cutis laxa (ORPHA:90348, occasional)
- FBN1: progeroid and marfanoid aspect-lipodystrophy syndrome (OMIM:616914, 1/1)
- FBXL4: mitochondrial DNA depletion syndrome 13 (OMIM:615471, 14/67)
- FBXO31: intellectual developmental disorder, autosomal recessive 45 (OMIM:615979, 1/5)
- FEM1B: neurodevelopmental disorder with behavioral, ear, and skeletal abnormalities (OMIM:621263, 1/1)
- FGFR1: Jackson-Weiss syndrome (OMIM:123150, 1/6)
- FGFR2: Apert syndrome (OMIM:101200, 2/2); Jackson-Weiss syndrome (OMIM:123150, 1/6)
- FGFR3: hypochondroplasia (OMIM:146000, 2/2); thanatophoric dysplasia type 1 (OMIM:187600, 1/1)
- FLNA: FG Syndrome 2 (OMIM:300321); otopalatodigital syndrome type 2 (OMIM:304120); Melnick-Needles syndrome (OMIM:309350, 1/1)
- FLNB: Larsen syndrome (OMIM:150250); Larsen syndrome (ORPHA:503, very frequent)
- FOXC1: Axenfeld-Rieger syndrome (ORPHA:782, occasional)
- FOXP1: FOXP1 Syndrome (ORPHA:391372, very frequent); intellectual disability-severe speech delay-mild dysmorphism syndrome (OMIM:613670, 1/1)
- FUCA1: Fucosidosis (ORPHA:349, very frequent); fucosidosis (OMIM:230000)
- FZD2: Autosomal dominant Robinow syndrome (ORPHA:3107, frequent)
- GJA5: chromosome 1q21.1 deletion syndrome (OMIM:612474, 1/21)
- GJA8: chromosome 1q21.1 deletion syndrome (OMIM:612474, 1/21)
- GJB2: KID syndrome (ORPHA:477, very rare)
- GJB6: KID syndrome (ORPHA:477, very rare)
- GLE1: lethal arthrogryposis-anterior horn cell disease syndrome (OMIM:611890)
- GLI2: holoprosencephaly 9 (OMIM:610829, 2/4)
- GNE: sialuria (OMIM:269921); Sialuria (ORPHA:3166, very frequent)
- GNS: mucopolysaccharidosis type 3D (OMIM:252940, 2/3)
- GOLGA2: developmental delay with hypotonia, myopathy, and brain abnormalities (OMIM:620240, 1/1)
- GPAA1: Neurodevelopmental delay-seizures-ophthalmic anomalies-osteopenia-cerebellar atrophy syndrome (ORPHA:529665, frequent); glycosylphosphatidylinositol biosynthesis defect 15 (OMIM:617810, 4/10)
- GPC4: Keipert syndrome (OMIM:301026, 7/9)
- GRB10: Silver-Russell syndrome due to maternal uniparental disomy of chromosome 7 (ORPHA:96182, frequent)
- H19: Silver-Russell syndrome due to an imprinting defect of 11p15 (ORPHA:231140, frequent); Silver-Russell syndrome due to 11p15 microduplication (ORPHA:231144, occasional)
- H3-3A: Bryant-Li-Bhoj neurodevelopmental syndrome 1 (OMIM:619720, 7/66)
- H3-3B: Bryant-Li-Bhoj neurodevelopmental syndrome 2 (OMIM:619721, 1/13)
- HECTD4: neurodevelopmental disorder with seizures, spasticity, and complete or partial agenesis of the corpus callosum (OMIM:620250, 1/7)
- HECW2: neurodevelopmental disorder with hypotonia, seizures, and absent language (OMIM:617268)
- HERC1: macrocephaly, dysmorphic facies, and psychomotor retardation (OMIM:617011); Megalencephaly-severe kyphoscoliosis-overgrowth syndrome (ORPHA:457359, very frequent)
- HESX1: Hypothyroidism due to deficient transcription factors involved in pituitary development or function (ORPHA:226307, occasional)
- HMGA2: Silver-Russell syndrome due to a point mutation (ORPHA:397590, very frequent); Silver-Russell syndrome 5 (OMIM:618908, 3/3)
- HRAS: large congenital melanocytic nevus (OMIM:137550)
- IARS2: Cataract-growth hormone deficiency-sensory neuropathy-sensorineural hearing loss-skeletal dysplasia syndrome (ORPHA:436174, very frequent); cataract-growth hormone deficiency-sensory neuropathy-sensorineural hearing loss-skeletal dysplasia syndrome (OMIM:616007, 2/4)
- IFT140: Cranioectodermal dysplasia 5 (OMIM:621180, 1/1); short-rib thoracic dysplasia 9 with or without polydactyly (OMIM:266920, 1/2)
- IFT81: short-rib thoracic dysplasia 19 with or without polydactyly (OMIM:617895)
- IGF1 (insulin like growth factor 1): Growth delay due to insulin-like growth factor type 1 deficiency (ORPHA:73272, occasional)
- IGF2: Silver-Russell syndrome due to an imprinting defect of 11p15 (ORPHA:231140, frequent); Silver-Russell syndrome due to 11p15 microduplication (ORPHA:231144, occasional); Silver-Russell syndrome 3 (OMIM:616489); 1 more
- IL2RA: immunodeficiency due to CD25 deficiency (OMIM:606367, 1/1)
- IL6ST: immunodeficiency 94 with autoinflammation and dysmorphic facies (OMIM:619750, 1/1)
- INPP5E: Joubert syndrome 1 (OMIM:213300)
- INPPL1: opsismodysplasia (OMIM:258480, 7/9)
- IRX5: craniofacial dysplasia - osteopenia syndrome (OMIM:611174, 1/2)
- ITGA3 (integrin subunit alpha 3): epidermolysis bullosa, junctional 7, with interstitial lung disease and nephrotic syndrome (OMIM:614748)
- JARID2: developmental delay with variable intellectual disability and dysmorphic facies (OMIM:620098, 1/16)
- KCNJ1: Bartter disease type 2 (OMIM:241200)
- KDF1: Autosomal dominant hypohidrotic ectodermal dysplasia (ORPHA:1810, occasional)
- KDM1A: palatal anomalies-widely spaced teeth-facial dysmorphism-developmental delay syndrome (OMIM:616728, 3/3); Palatal anomalies-widely spaced teeth-facial dysmorphism-developmental delay syndrome (ORPHA:477993, frequent)
- KDM6B: neurodevelopmental disorder with coarse facies and mild distal skeletal abnormalities (OMIM:618505, 17/24)
- KIAA0753 (KIAA0753): Joubert syndrome 38 (OMIM:619476, 1/2)
- KICS2: autosomal recessive intellectual developmental disorder 83 (OMIM:621100, 1/6)
- KIDINS220: Spastic paraplegia-intellectual disability-nystagmus-obesity syndrome (ORPHA:521390, frequent); spastic paraplegia, intellectual disability, nystagmus, and obesity (OMIM:617296, 2/3)
- KIF11: microcephaly with or without chorioretinopathy, lymphedema, or impaired intellectual development (OMIM:152950, occasional)
- KIF7: acrocallosal syndrome (OMIM:200990)
- KLHL20: neurodevelopmental disorder with early-onset seizures, facial dysmorphism, and behavioral abnormalities (OMIM:621390, 1/1)
- KMT2A: Wiedemann-Steiner syndrome (OMIM:605130, 3/5)
- KMT2D: choanal atresia-athelia-hypothyroidism-delayed puberty-short stature syndrome (OMIM:620186, 1/9)
- KMT2E: O'Donnell-Luria-Rodan syndrome (OMIM:618512)
- KPTN (kaptin, actin binding protein): macrocephaly-developmental delay syndrome (OMIM:615637, 2/2); Macrocephaly-developmental delay syndrome (ORPHA:397612, occasional)
- KRAS: cardiofaciocutaneous syndrome 1 (OMIM:115150, 10/17)
- LARP7: Alazami syndrome (ORPHA:319671, occasional)
- LBR: Pelger-Huet anomaly (OMIM:169400)
- LHX3: Hypothyroidism due to deficient transcription factors involved in pituitary development or function (ORPHA:226307, occasional)
- LHX4: Hypothyroidism due to deficient transcription factors involved in pituitary development or function (ORPHA:226307, occasional)
- LRP4: Cenani-Lenz syndactyly syndrome (OMIM:212780, 9/12)
- LRP6: Autosomal dominant hypohidrotic ectodermal dysplasia (ORPHA:1810, occasional)
- LRPPRC: congenital lactic acidosis, Saguenay-Lac-Saint-Jean type (OMIM:220111, 1/10)
- MAB21L2: colobomatous microphthalmia-rhizomelic dysplasia syndrome (OMIM:615877)
- MAN2B1: Alpha-mannosidosis, infantile form (ORPHA:309282, occasional)
- MAP2K1 (mitogen-activated protein kinase kinase 1): cardiofaciocutaneous syndrome 1 (OMIM:115150, 10/17)
- MAP2K2: cardiofaciocutaneous syndrome 1 (OMIM:115150, 10/17)
- MAPKAPK5: neurocardiofaciodigital syndrome (OMIM:619869, 2/3)
- MARK2: autosomal dominant intellectual developmental disorder 76 (OMIM:621285, 3/30)
- MARS2: combined oxidative phosphorylation defect type 25 (OMIM:616430, 1/2)
- MBTPS1 (membrane bound transcription factor peptidase, site 1): spondyloepiphyseal dysplasia, kondo-fu type (OMIM:618392, 1/1)
- MDGA2: developmental and epileptic encephalopathy 122 (OMIM:621608, 1/8)
- MED12: FG syndrome 1 (OMIM:305450, 9/10); blepharophimosis - intellectual disability syndrome, MKB type (OMIM:300895, 1/5); intellectual developmental disorder, X-linked, syndromic, Lujan-Fryns type (OMIM:309520)
- MED13L: cardiac anomalies - developmental delay - facial dysmorphism syndrome (OMIM:616789)
- MED16: Guillouet-Gordon syndrome (OMIM:621220, 1/19)
- MEG3 (maternally expressed 3): Temple syndrome due to paternal 14q32.2 hypomethylation (ORPHA:254531, frequent); Temple syndrome due to paternal 14q32.2 microdeletion (ORPHA:254525, frequent); Temple syndrome due to maternal uniparental disomy of chromosome 14 (ORPHA:96184, occasional)
- MEGF8: MEGF8-related Carpenter syndrome (OMIM:614976, 1/5)
- MID1: X-linked Opitz G/BBB syndrome (OMIM:300000, 1/7); Opitz GBBB syndrome (ORPHA:2745, very frequent)
- MN1: CEBALID syndrome (OMIM:618774, 2/3)
- MTOR: Macrocephaly-intellectual disability-neurodevelopmental disorder-small thorax syndrome (ORPHA:457485, occasional)
- MYCN: Megalencephaly-Polydactyly Syndrome (OMIM:620748, 1/1)
- MYH3: Freeman-Sheldon syndrome (OMIM:193700)
- NAA10: Ogden syndrome (OMIM:300855)
- NALCN: hypotonia, infantile, with psychomotor retardation and characteristic facies 1 (OMIM:615419, 2/2)
- NANS: spondyloepimetaphyseal dysplasia, Genevieve type (OMIM:610442)
- NEXMIF (neurite extension and migration factor): Epilepsy with myoclonic-atonic seizures (ORPHA:1942, very rare)
- NFIX: Malan overgrowth syndrome (ORPHA:420179, frequent); Marshall-Smith syndrome (OMIM:602535, 1/2); Marshall-Smith syndrome (ORPHA:561, very frequent)
- NPR2: Acromesomelic dysplasia, Maroteaux type (ORPHA:40, frequent); acromesomelic dysplasia 1, Maroteaux type (OMIM:602875)
- NRAS: large congenital melanocytic nevus (OMIM:137550)
- NSD1: Sotos syndrome (ORPHA:821, frequent); Sotos syndrome (OMIM:117550, 8/9)
- NSD2: Rauch-Steindl syndrome (OMIM:619695, 1/3)
- OBSL1: 3M syndrome 2 (OMIM:612921, 1/1)
- OPHN1: intellectual developmental disorder, X-linked, syndromic, Billuart type (OMIM:300486)
- PAM16: autosomal recessive spondylometaphyseal dysplasia, Megarbane type (OMIM:613320)
- PDE4D: Acrodysostosis (ORPHA:950, frequent)
- PDGFRB: skeletal overgrowth-craniofacial dysmorphism-hyperelastic skin-white matter lesions syndrome (OMIM:616592, 2/2)
- PEPD: prolidase deficiency (OMIM:170100, 4/4)
- PEX1: peroxisome biogenesis disorder 1A (Zellweger) (OMIM:214100, 1/1)
- PEX5: peroxisome biogenesis disorder 2B (OMIM:202370)
- PIGK: neurodevelopmental disorder with hypotonia and cerebellar atrophy, with or without seizures (OMIM:618879)
- PIGL: CHIME syndrome (OMIM:280000, 3/4)
- PIK3R1: SHORT syndrome (OMIM:269880, 8/9); SHORT syndrome (ORPHA:3163, occasional)
- PITX2: Axenfeld-Rieger syndrome (ORPHA:782, occasional)
- PKDCC (protein kinase domain containing, cytoplasmic): rhizomelic limb shortening with dysmorphic features (OMIM:618821, 1/2)
- PLA2G6: neurodegeneration with brain iron accumulation 2A (OMIM:256600)
- PLAG1: Silver-Russell syndrome due to a point mutation (ORPHA:397590, very frequent); silver-russell syndrome 4 (OMIM:618907, 4/5)
- PMM2: PMM2-congenital disorder of glycosylation (OMIM:212065); PMM2-CDG (ORPHA:79318, frequent)
- POC1A: short stature-onychodysplasia-facial dysmorphism-hypotrichosis syndrome (OMIM:614813)
- POLR3A: Wiedemann-Rautenstrauch syndrome (OMIM:264090, 3/3)
- POU1F1: Hypothyroidism due to deficient transcription factors involved in pituitary development or function (ORPHA:226307, occasional); pituitary hormone deficiency, combined, 1 (OMIM:613038)
- PPFIA3: PPFIA3-related neurodevelopmental disorder (OMIM:621122, 3/3)
- PPP1CB (protein phosphatase 1 catalytic subunit beta): Noonan syndrome-like disorder with loose anagen hair 2 (OMIM:617506, 3/8)
- PPP2R5C: Houge-Janssens syndrome 4 (OMIM:621185, 3/24)
- PPP2R5D: Houge-Janssens syndrome type 1 (ORPHA:457279, occasional)
- PRKAR1A: Acrodysostosis (ORPHA:950, frequent)
- PRKDC: severe combined immunodeficiency due to DNA-PKcs deficiency (OMIM:615966, occasional)
- PRMT7: Short stature-brachydactyly-obesity-global developmental delay syndrome (ORPHA:464288, frequent); short stature-brachydactyly-obesity-global developmental delay syndrome (OMIM:617157, 1/6)
- PROP1: Hypothyroidism due to deficient transcription factors involved in pituitary development or function (ORPHA:226307, occasional)
- PRPS1: phosphoribosylpyrophosphate synthetase superactivity (OMIM:300661, 2/2)
- PTDSS1: Lenz-Majewski hyperostotic dwarfism (OMIM:151050, 5/5)
- PTEN: macrocephaly-autism syndrome (OMIM:605309, 2/3)
- PTH1R: Eiken syndrome (OMIM:600002, 1/1)
- PUF60: 8q24.3 microdeletion syndrome (ORPHA:508488, occasional); 8q24.3 microdeletion syndrome (OMIM:615583, 6/6)
- PURA: PURA-related severe neonatal hypotonia-seizures-encephalopathy syndrome due to a point mutation (ORPHA:438216, occasional); PURA-related severe neonatal hypotonia-seizures-encephalopathy syndrome due to a point mutation (OMIM:616158)
- PYCR1: PYCR1-related de Barsy syndrome (OMIM:614438, 1/1); autosomal recessive cutis laxa type 2B (OMIM:612940, 5/5)
- RAF1: Noonan syndrome 5 (OMIM:611553, 18/23)
- RAI1: Smith-Magenis syndrome (OMIM:182290, 16/26)
- RALA: Hiatt-Neu-Cooper neurodevelopmental syndrome (OMIM:619311)
- RECQL4: Baller-Gerold syndrome (OMIM:218600, 1/6)
- RMRP (RNA component of mitochondrial RNA processing endoribonuclease): Cartilage-hair hypoplasia (ORPHA:175, frequent)
- RNU5B-1 (RNA, U5B small nuclear 1): neurodevelopmental disorder with seizures and joint laxity (OMIM:621302, 1/1)
- ROR2: autosomal recessive Robinow syndrome (OMIM:268310, 23/24)
- RPS6KA3: Coffin-Lowry syndrome (OMIM:303600, 1/1); Coffin-Lowry syndrome (ORPHA:192, frequent); intellectual developmental disorder, X-linked 19 (OMIM:300844, 4/6)
- RRAGC: Long-Olsen-Distelmaier syndrome (OMIM:620609, 1/1)
- RTL1: Temple syndrome due to paternal 14q32.2 hypomethylation (ORPHA:254531, frequent); Temple syndrome due to paternal 14q32.2 microdeletion (ORPHA:254525, frequent); Temple syndrome due to maternal uniparental disomy of chromosome 14 (ORPHA:96184, occasional)
- RYR1: Benign Samaritan congenital myopathy (ORPHA:324581, occasional)
- RYR3: congenital myopathy 20 (OMIM:620310, 1/2)
- SATB2: SATB2-associated syndrome due to a chromosomal rearrangement (ORPHA:251028, frequent)
- SCN1A: Epilepsy with myoclonic-atonic seizures (ORPHA:1942, very rare)
- SCYL2: arthrogryposis multiplex congenita 4, neurogenic, with agenesis of the corpus callosum (OMIM:618766, 6/6)
- SERPINH1: osteogenesis imperfecta type 10 (OMIM:613848, 1/1)
- SETBP1: Schinzel-Giedion midface retraction syndrome (OMIM:269150)
- SETD2: Luscan-Lumish syndrome (OMIM:616831)
- SH3PXD2B: Frank-Ter Haar syndrome (OMIM:249420, 16/18)
- SHOC2: Noonan syndrome-like disorder with loose anagen hair 1 (OMIM:607721, 26/29)
- SIN3A: chromosome 15q24 deletion syndrome (OMIM:613406, 1/11)
- SKI: Shprintzen-Goldberg syndrome (OMIM:182212, 17/37)
- SKIC2: trichohepatoenteric syndrome 2 (OMIM:614602); Trichohepatoenteric syndrome (ORPHA:84064, frequent)
- SKIC3: trichohepatoenteric syndrome 1 (OMIM:222470, 20/20); Trichohepatoenteric syndrome (ORPHA:84064, frequent)
- SLC2A1: Epilepsy with myoclonic-atonic seizures (ORPHA:1942, very rare)
- SLC6A1 (solute carrier family 6 member 1): Epilepsy with myoclonic-atonic seizures (ORPHA:1942, very rare)
- SMG9: NEURODEVELOPMENTAL DISORDER WITH INTENTION TREMOR, PYRAMIDAL SIGNS, DYSPRAXIA, AND OCULAR ANOMALIES (OMIM:619995, 1/5); heart and brain malformation syndrome (OMIM:616920, 1/2)
- SMOC1: Microphthalmia with limb anomalies (ORPHA:1106, very frequent); microphthalmia with limb anomalies (OMIM:206920)
- SNX14 (sorting nexin 14): autosomal recessive spinocerebellar ataxia 20 (OMIM:616354)
- SON: ZTTK syndrome (OMIM:617140, 1/1); ZTTK syndrome (ORPHA:500150, occasional)
- SP7: osteogenesis imperfecta type 12 (OMIM:613849, 1/1)
- SPECC1L: SPECC1L-related hypertelorism syndrome (ORPHA:1519, frequent); Teebi hypertelorism syndrome 1 (OMIM:145420)
- SRCAP: developmental delay, hypotonia, musculoskeletal defects, and behavioral abnormalities (OMIM:619595)
- SRPK3 (SRSF protein kinase 3): intellectual developmental disorder, X-linked 114 (OMIM:301134, 1/9)
- STAT3: hyper-IgE recurrent infection syndrome 1, autosomal dominant (OMIM:147060); Autosomal dominant hyper-IgE syndrome due to STAT3 deficiency (ORPHA:2314, frequent)
- STAT5B (signal transducer and activator of transcription 5B): Laron syndrome with immunodeficiency (ORPHA:220465, frequent); growth hormone insensitivity with immune dysregulation 1, autosomal recessive (OMIM:245590, 1/1)
- SUMF1: mucosulfatidosis (OMIM:272200)
- SUPT7L (SPT7 like, STAGA complex subunit gamma): FISCHER-ZIRNSAK PROGEROID SYNDROME (OMIM:621130, 1/1)
- SUZ12: Imagawa-Matsumoto syndrome (OMIM:618786, 7/13)
- SVBP: neurodevelopmental disorder with ataxia, hypotonia, and microcephaly (OMIM:618569, 1/8)
- SYNGAP1: Epilepsy with myoclonic-atonic seizures (ORPHA:1942, very rare)
- TAF1: intellectual developmental disorder, X-linked, syndromic 33 (OMIM:300966, 5/10)
- TAPT1: complex lethal osteochondrodysplasia (OMIM:616897)
- TBCE: hypoparathyroidism-retardation-dysmorphism syndrome (OMIM:241410)
- THSD1: lymphatic malformation 13 (OMIM:620244, 2/5)
- TMEM147 (transmembrane protein 147): neurodevelopmental disorder with facial dysmorphism, absent language, and pseudo-pelger-huet anomaly (OMIM:620075, 12/22)
- TMEM53: craniotubular dysplasia, Ikegawa type (OMIM:619727, 3/3)
- TONSL: SPONASTRIME dysplasia (ORPHA:93357, occasional)
- TRAF6: Autosomal dominant hypohidrotic ectodermal dysplasia (ORPHA:1810, occasional)
- TRIP11: Odontochondrodysplasia 1 (OMIM:184260)
- TRRAP: developmental delay with or without dysmorphic facies and autism (OMIM:618454)
- TTC7A: gastrointestinal defects and immunodeficiency syndrome 1 (OMIM:243150, 1/1)
- TWIST1: TWIST1-related craniosynostosis (OMIM:123100, 1/2)
- UBR7: Li-Campeau syndrome (OMIM:619189, 3/7)
- UNC80: hypotonia, infantile, with psychomotor retardation and characteristic facies 2 (OMIM:616801)
- UPF3B (UPF3B regulator of nonsense mediated mRNA decay): intellectual developmental disorder, X-linked, syndromic 14 (OMIM:300676, 2/11)
- USP9X: intellectual developmental disorder, X-linked 99 (OMIM:300919, 1/5); X-linked female restricted facial dysmorphism-short stature-choanal atresia-intellectual disability (ORPHA:480880, occasional); intellectual developmental disorder, X-linked 99, syndromic, female-restricted (OMIM:300968)
- VPS33A: mucopolysaccharidosis-plus syndrome (OMIM:617303, 13/13); Mucopolysaccharidosis-like syndrome with congenital heart defects and hematopoietic disorders (ORPHA:505248, occasional)
- VPS35L: Ritscher-Schinzel syndrome 3 (OMIM:619135, 1/2)
- WAC: Facial dysmorphism-developmental delay-behavioral abnormalities syndrome due to 10p11.21p12.31 microdeletion (ORPHA:284169, occasional); DeSanto-Shinawi syndrome due to WAC point mutation (OMIM:616708); Facial dysmorphism-developmental delay-behavioral abnormalities syndrome due to WAC point mutation (ORPHA:466950, occasional)
- WASHC4: intellectual developmental disorder, autosomal recessive 43 (OMIM:615817, 1/2)
- WNT5A: Autosomal dominant Robinow syndrome (ORPHA:3107, frequent)
- ZBTB18: Distal deletion 1q syndrome (ORPHA:36367, very frequent); intellectual developmental disorder, autosomal dominant 22 (OMIM:612337)
- ZBTB20: Primrose syndrome (OMIM:259050, 3/6)
- ZBTB7A: macrocephaly, neurodevelopmental delay, lymphoid hyperplasia, and persistent fetal hemoglobin (OMIM:619769, 1/1)
- ZFX: intellectual developmental disorder, X-linked, syndromic 37 (OMIM:301118, 4/18)
- ZNF292 (zinc finger protein 292): intellectual developmental disorder, autosomal dominant 64 (OMIM:619188, 1/15)
- ZNF711: intellectual developmental disorder, X-linked 97 (OMIM:300803, 3/11)
- ZPR1: growth restriction, hypoplastic kidneys, alopecia, and distinctive facies (OMIM:619321, 4/4)
- ZSWIM6: neurodevelopmental disorder with movement abnormalities, abnormal gait, and autistic features (OMIM:617865, 2/7)

Identifier: HP:0011220
Synonyms: Prominence of frontal region; Pronounced forehead; Protruding forehead
Parent terms: is a Abnormal forehead morphology
